Familial glucocorticoid deficiency
Homo sapiens, Harmonizome dataset DISEASES Text-mining Gene-Disease Association Evidence Scores 2025

Set type: disease
Association: gene-disease associations from automated text-mining of biomedical literature
Measurement: association by text-mining

Genes (97):
MC2R, MRAP, NNT, MRAP2, POMC, MCM4, TXNRD2, MC5R, FGD1, STAR, CYP11A1, NR0B1, AAAS, MC4R, MC3R, CYP21A2, MC1R, CYP11B1, HSD3B2, NR5A1, SGPL1, SAMD9, REN, SPATA31A1, CYP17A1,
CYP11B2, CDKN1C, ODR4, CRH, FGD3, RTP2, LHX4, AIRE, OR2T35, DNAJC14, RTP1, FDXR, ASIP, HESX1, PRDX3, SCNN1G, RHO, WNT4, ASPN, ESX1, SECISBP2, INPP5F, AGRP, RAMP3, SELENON,
OR6B3, PROP1, NUDT10, AVPR2, LHX3, KISS1R, GLRX2, ATRN, SEPSECS, TBX19, CALCRL, GNRHR, TACR3, TXN2, HSD11B2, QRSL1, PNMT, OR52D1, TXN, HSD3B1, OR10J1, TXNRD1, LHCGR, PDE11A, SELENOT,
REEP1, PROK1, PRKACA, PRKACB, FDX1, GPX4, GPR148, SCNN1B, ABCD1, PRKACG, PROKR2, ACD, ZNRF3, LIG1, STARD5, SOX3, NR3C2, DHCR7, RAMP1, GSR, NEK4, SELENOM
